Gene set: TG(24:1(15Z)/20:3n6/20:5(5Z,8Z,11Z,14Z,17Z))
Species: Homo sapiens
Database: Harmonizome dataset HMDB Metabolites of Enzymes
Link: http://www.hmdb.ca/metabolites/HMDB52217
Set type: metabolite
Association: protein-metabolite associations by manual literature curation
Measurement: association by literature curation

Genes (34):
- APOA1 (apolipoprotein A1)
- APOA4 (apolipoprotein A4)
- APOA5 (apolipoprotein A5)
- APOB (apolipoprotein B)
- APOC3 (apolipoprotein C3)
- APOE (apolipoprotein E)
- CD36 (CD36 molecule (CD36 blood group))
- CEL (carboxyl ester lipase)
- CES1 (carboxylesterase 1)
- CETP (cholesteryl ester transfer protein)
- CPT1A (carnitine palmitoyltransferase 1A)
- CPT1B (carnitine palmitoyltransferase 1B)
- CPT2 (carnitine palmitoyltransferase 2)
- DGAT1 (diacylglycerol O-acyltransferase 1)
- DGAT2 (diacylglycerol O-acyltransferase 2)
- LIPA (lipase A, lysosomal acid type)
- LIPC (lipase C, hepatic type)
- LIPE (lipase E, hormone sensitive type)
- LIPF (lipase F, gastric type)
- LIPG (lipase G, endothelial type)
- LPL (lipoprotein lipase)
- MGLL (monoglyceride lipase)
- MOGAT1 (monoacylglycerol O-acyltransferase 1)
- MOGAT2 (monoacylglycerol O-acyltransferase 2)
- MOGAT3 (monoacylglycerol O-acyltransferase 3)
- MTTP (microsomal triglyceride transfer protein)
- P4HB (prolyl 4-hydroxylase subunit beta)
- PLB1 (phospholipase B1)
- PNLIP (pancreatic lipase)
- PNLIPRP1 (pancreatic lipase related protein 1)
- PNLIPRP2 (pancreatic lipase related protein 2 (gene/pseudogene))
- PNPLA3 (patatin like domain 3, 1-acylglycerol-3-phosphate O-acyltransferase)
- PNPLA4 (patatin like domain 4, phospholipase and triacylglycerol lipase)
- SLC27A1 (solute carrier family 27 member 1)
